Organism: Homo sapiens
Source: Enrichr library DepMap WG CRISPR Screens Broad CellLines 2019
Set type: genes whose CRISPR knockout reduces the fitness of a cancer cell line
Resource: https://depmap.org/

Genes (340):
MOK, ZNF384, SPRR2G, ZNF593, PDCD6IP, TYMS, CAMKK2, ARID3A, HAX1, SET, HYDIN, ENTREP3, TIGD1, ARF6, PIK3CA, AKIRIN1, FTCD, LYRM2, PEF1, PTAR1, ELP4, SAMD4B, WDTC1, BIRC6, KRT6A,
VPS8, COA6, FOXN4, TEPSIN, VPS45, NDUFB3, WDR83OS, GON4L, TESK1, CHTOP, RAC3, NSUN4, FASN, BACC1, MEPE, EGLN2, OPA1, TRIP12, PI4KB, KMT2D, KRT31, PIGB, RHOA, LINC02875, ASB6,
ENSA, CARM1, RRAGC, CTDSPL2, PCSK9, SUCO, SLFNL1, SLC33A1, KPNA6, FOXK1, ABHD17A, ABCB10, SNRPB2, SCNM1, FRG1, REXO2, MTRNR2L1, SPDYE1, CEP55, PAICS, TAF12, PRAMEF17, SIVA1, CHTF18, CPAMD8,
SPRING1, COX11, CSDE1, RFX5, TEX101, SV2A, SLC5A3, PALB2, CYFIP1, ADSS2, TIPE2, KRTAP15-1, CHLSN, NBPF15, NRDC, SLC16A3, E2F1, RUSC1, CZIB, GATC, FRG2C, RFFL, MRPL37, TEAD3, ATP5MG,
EHD3, TNPO1, PRKCSH, IGF2BP2, VPS4A, SREBF1, CLK2, NDUFAF1, LGALS9B, CDC25B, KRTAP19-3, RFWD3, PLEKHN1, NPIPA5, CCS, AGBL4, PRUNE1, PPME1, TVP23C, UAP1, RARRES2, ASPM, ANKS6, MINDY2, S100A11,
COPS7A, FOXA1, ELF3, TTC7A, GOLGA8R, RAD54L, TRIP6, CLPB, FABP5, DLGAP5, COQ5, PEX11B, CIT, DPF2, WBP1L, MAP1LC3B, SDHAF1, TRNP1, SDF2L1, ZNF629, ZNF174, KRTAP21-1, PPIAL4D, TMT1A, RRAGD,
PTCD1, ACTG1, FOXL2, UPF3A, IRS2, DFFB, RREB1, LURAP1, PIGH, STX4, KIF20A, SLC35A1, CAMLG, NDUFB9, FPGS, CDV3, MEX3A, KRT17, FBXO28, SLX9, TADA1, TWF1, RANBP3, NSMCE4A, MRPL51,
ZNF835, HYI, UBE2T, IGSF3, DHX38, ASF1B, MINDY1, CTC1, YME1L1, PPIAL4G, MAPRE1, BRD2, KMT5A, SGPP1, YBEY, UMPS, TBL1XR1, ATP5F1A, BNIPL, ATP6V0D1, DMRTA2, RFC1, ELOVL1, MAEA, STXBP3,
DDX39B, LTBP3, DSCC1, ABCG1, KNTC1, COL17A1, SLC9D1, CCP110, NPIPB5, LTAP1, ACACA, DNAJB12, MYCBP, GOLGA6L6, CBLN1, ZC3H11A, HSD11B1L, FOXM1, PEBP1, LCN10, DNAJB11, ELAVL1, KRT18, OST4, ATP5PF,
IER3IP1, CERS2, DDX19B, AK4, FAM219A, ZNF506, PTMA, KRTAP9-4, PTPRU, ZNF728, PDZK1IP1, COP1, H2AC14, VPS72, STN1, GTF2I, RNASEH2A, CYP2C18, SLC39A10, RBSN, ATP5PO, UCN, RAB7A, FSAF1, DERL2,
HNRNPCL1, CAPS, USE1, KLF5, CWC25, CCND3, SAP130, SLC2A1, CCDC78, AAAS, CDC42SE1, RPUSD3, COX18, PSMD9, ADSS1, SFR1, GLRX3, OGFR, GABPB2, HAPLN2, MRPL24, H4C15, HCRTR1, TEFM, OR1E2,
ATP1B3, SMAGP, TRIP13, PRODH, KCTD10, TLCD1, RNF123, ADNP, P3H1, AMFR, MTRNR2L6, SLBP, PXN, CRTC2, DNAJA1, UBE2Q1, BBLN, TMEM69, MT2A, TSC22D2, COX19, KIF2C, SLC31A1, GTSE1, FMO1,
CFAP144, SHLD1, OR2A1, DHFR2, ALG12, DPPA2, MGAT1, DPM3, SMUG1, VPS16, GTF2F1, RPIA, SMARCA2, H2BC10, TRIT1, COQ7, H2BC18, BRIP1, SCRT1, UXS1, SPEF1, OSBP, FCGR1BP, BSG, KRTAP10-9,
FZR1, TBC1D16, TMEM41B, KLHDC8A, GPAT2, H2AC18, CYB5B, IFNLR1, TIE1, LCE3A, COX10, GART, TGFBRAP1, PFAS, WDR48

Gene list: NCI-H2126
